# GATA4-21415370-HL-1-MOUSE

Organism: Mus musculus (genes given as human orthologs)
Source: Harmonizome dataset ChEA Transcription Factor Binding Site Profiles
Set type: transcription factor binding site profile
Association: gene-transcription factor binding site profile associations from low-throughput or high-throughput transcription factor functional studies
Measurement: association by data aggregation

Genes (1770):
SIAH2, TERF2, ADAMTS1, DBF4, NUCB1, MACIR, BAIAP2L1, TLNRD1, PYROXD1, C9orf43, TBCD, MYLK, LHPP, SERBP1, ZIC2, COX6A1, PXYLP1, GATA4, CUTC, KLF11, GID8, CCNG1, ADAMTS6, HNRNPA1, SLC4A4,
SUPT5H, NDUFA12, EPC2, AAR2, UBQLN4, TELO2, EZH2, ARL5C, PANK4, AKR1B10, SRPK2, ADH5, DDX24, MNAT1, DTYMK, LPIN2, PBX3, B4GALT4, RNF144B, DLC1, KMT2E, NDUFA7, EVI5, TMOD2, CDPF1,
TRMU, MEX3A, MCM7, MYL1, AK1, USP15, NEO1, TOP2B, COL12A1, POLR3GL, PDK4, PPT1, LIAS, GSTCD, SLC35A1, GSE1, DNAAF19, CAMSAP2, SPATS1, FASTKD2, CHCHD1, KIAA2013, SYNJ2BP, HINT1, KAZALD1,
MTHFD2, ZBTB41, FAF2, FAM133B, CD274, DBI, PHIP, SCAMP4, ELF1, PLIN3, TPP2, SPR, TIGD5, SNX16, CHURC1, SPPL2A, NVL, KATNIP, C9orf72, MAP2K4, MRPS14, LRRC39, KMT5A, NSMAF, PON2,
SIMC1, CISD1, TEAD3, TMEM106C, RCAN2, DOP1B, PRKD3, USP28, SEC24C, ANLN, NQO2, MAP3K20, TRIM7, GSDMD, ZNF408, SAMD5, EEF1A2, KIAA1328, CIZ1, NBEA, SVEP1, SEC13, BCAP29, TNFAIP1, LZTR1,
ANAPC5, ARHGAP31, BUD31, TXNDC12, TMEM18, PABPC4, XTBD1, MGARP, TUT7, UCK2, TRPM7, HES1, CTDSP2, ZSWIM8, TRA2B, SLC45A3, TYMS, ERCC4, RBMS2, ADAMTS15, RELL1, P4HB, TNRC18, FNDC3B, AKAP10,
TAF7, SSR1, SMPD1, EFNB2, PSMF1, TTC32, SCNM1, CTSA, RFC1, CAPZA1, ATP6V1H, MYO18A, CSTF2T, REXO4, BTBD3, TMBIM6, THEM4, SNX33, HNRNPL, HCN3, GMPS, PIP4P2, ABCA7, MRFAP1, PDE12,
ARHGEF1, ATP10A, SLC26A6, GCN1, IP6K2, NFKB2, FRMD4A, SLC9A8, WDR73, NQO1, TMEM183A, PPP1R3A, RAB4A, MB21D2, NRP2, SERHL, CTCF, KANK2, MYCL, GTPBP8, PICALM, RSAD1, GIT2, CDC34, TUSC2,
NUCLEOLIN, TIAL1, FBXL8, RBM43, TMEM143, PTPN21, METTL8, TMCC2, ZNF76, PRKAG2, NARS1, DYNC1LI1, DCAF11, FAM110B, NEK1, RABGAP1L, ZFP91, SF3B5, RCOR2, PLAAT1, PASK, ADAMTS5, FOXP2, SNRK, AFAP1,
PLSCR4, CACNA2D3, CDK5RAP2, POT1, FILIP1, TSPAN13, MRI1, TMEM41B, THTPA, TXLNB, UTRN, ACP6, AGPAT5, BZW2, UBE2F, IGF1, TUBB4B, OTUD7B, RRAS2, CACNA1D, SORD, CHPF2, BRCA2, DOCK3, GOT1,
LIMS1, MITD1, ZNF317, EPHA3, PLEKHA4, LMO7, MKLN1, TMEM120A, POLQ, RBMS3, DEF8, INTS4, MRRF, LRRC41, VGLL4, CHMP6, COX19, TNPO1, SNX24, CAPN10, PSMG3, NFXL1, GARIN5A, TMED5, RASAL1,
AP4S1, CCDC91, SEC14L1, SCRG1, ARHGAP5, DSTYK, SLC43A3, NAV2, RHD, FAM89A, ZNF790, SETD5, PDE4B, GAS6, TMEM119, ATP6V0A1, CALHM2, TMEM231, OGA, RUBCNL, ANK3, UVRAG, BRK1, DEXI, TMEM43,
STK11, FZD5, CCDC88C, FLYWCH1, ZSCAN21, AKAP1, LTA, KDM8, KHDRBS1, NF2, THBS1, TMEM38B, NAA15, CNNM2, CHD2, ZNF521, SNRPE, TMED2, FAM174A, MACROH2A1, PHF23, TMEM25, USP13, AVL9, RCC2,
RBM33, AMDHD1, CPT1C, SEC61A1, DNAJB4, PCDH7, EDAR, SNTA1, ADPRHL1, MAN2A1, DCAF5, ARG1, NEDD1, FNTB, SPRED3, ZNF644, TMEM101, PHGDH, RNF187, RBMX, ADAMTS8, ZNF207, SPTA1, HDLBP, RHOT1,
INTS7, PLPP3, ATG4C, PAFAH1B3, YIPF2, GPS2, ATAD2B, MACF1, HLA-DMA, VPS36, CASP7, MAP9, RPS5, LYN, REEP3, ZBTB8A, TGIF2, RAB2A, APPL2, ARHGAP33, SNRNP27, TRIB1, CUEDC2, TRPC4AP, TBC1D17,
TMEM41A, MICAL2, CRISPLD2, UBE2L6, EXO5, DUSP12, YJU2, HSD3B1, DENND5B, KLF16, USP39, ZNF707, PCNP, APEX1, CHEK2, SCYL3, CASZ1, TOP3A, KAT6B, UBIAD1, PGS1, SLC68A1, ZNF710, SAMD10, PRKAB2,
SH3GL1, ATF4, SPRED1, RASGRP3, LRRC61, USP47, NAGK, TANC1, PDSS1, SLC4A1AP, RAB8B, OXLD1, ID3, NDEL1, PIRT, CDK20, MAZ, MRPL1, INO80C, RNASEL, MUTYH, ZFAT, UBA7, NFIB, JADE1,
EMID1, FOSL2, SMARCD1, IHH, BICC1, FAM171A1, DAG1, GPNMB, HLTF, PPP1R15A, E2F3, DNMT3B, SLC9A5, NABP2, DNAJB5, HYAL2, ZC3H13, MAK16, HOXA3, PIGL, CELF2, DIDO1, TMEM167A, UHRF1, LRRC2,
NUDT9, LTBP4, THEM5, ESRRG, PHACTR2, NPC2, PALMD, CALHM5, KDM2B, ACBD6, BIRC6, NRBP1, ISOC1, CLMB, RCN1, ADK, CAMKMT, MRPS16, SLC25A27, FGFR4, TFG, SMAD3, GNL3, BOK, RESF1,
CYTH1, ADSS2, TCAIM, DDX41, KDM6B, COPG2, HIKESHI, YWHAZ, ITGB2, MAN2A2, HECA, STEAP3, SCRN2, TGFB2, ZC3HAV1L, ASAP1, CENPU, PTGDR2, SLAIN2, ATRAID, AEBP2, FBXL4, TMEM176B, SEC31A, PPP1R15B,
RNASEK, SCRN3, LIMA1, ADO, SLC35B2, GPATCH1, MRPL35, B3GLCT, SEPTIN8, CCDC15, ZEB2, KLHL41, TBC1D24, ID2, CPM, SHROOM3, KDM1A, SESN3, SEC14L2, CTNNA3, SF3B1, AHDC1, FECH, ADM, PTPN12,
ODC1, DNPEP, RAPGEF2, PEX2, HOMER1, HERPUD1, DNAJB6, KCNV2, MRPS17, DARS1, IMPACT, NMRAL1, RABGGTB, ZNF846, CAVIN2, H3-3A, IER5, ATP6V1B2, SPDYA, ZNF827, MEF2A, GGCT, ZNF266, TUT1, HRG,
SCD5, MRPL44, SPATA33, ZNHIT2, PLEKHA1, HKDC1, KNTC1, AQR, HSD17B7, ATP6V0E2, EIF4EBP1, SHISAL1, TOP3B, DYNLL2, STAT6, DUSP13B, DCTN2, DBT, SIGMAR1, GEN1, RBL1, SQLE, TAMM41, ANP32E, ABCC5,
ELP2, ROCK2, ZWINT, HNRNPLL, MAP3K11, TNK2, PBX1, COX17, C1orf35, MYBL2, DNLZ, RELB, LTN1, CDIPT, TBP, BCL9, PDS5B, TES, DDR2, LRRFIP1, LRIG1, MTFR2, BANP, BCDIN3D, ARHGAP17,
PTGR1, PRPF19, POP4, ZNF780B, SORBS2, PRRC2C, B4GALNT1, TMEM108, CRYAB, GALM, NICN1, ANGPTL6, VPS33B, OCIAD2, KANSL1L, GUCY1A1, PIGX, ALPK3, PRPSAP2, TUBB, LNX2, MYBPC3, RAC2, MATCAP1, ATP1A1,
PIK3IP1, FUCA2, POFUT4, CKAP2, LIPT2, TXNDC15, TEX264, MBNL2, ANKRD11, ASPH, DAAM1, ETAA1, ATP6V0E1, VPS37D, ATAD2, ATAD5, LTA4H, SLBP, IGSF9B, YAP1, KIF2A, ANKRD40, BCAT2, IFIT2, NUP205,
ETV5, CST3, LPP, PDCD5, TMEM163, MLIP, MOSMO, WWP2, DENND5A, LSM4, TOM1L2, ALKBH3, RPP25, IL4I1, ZDHHC2, OXR1, CDKN2C, FANCA, SPECC1L, TMEM165, AGPAT1, GTF3C1, ADGRA2, AGO1, RNF166,
ERBB4, TPP1, LAMTOR1, ST3GAL5, CITED2, AMBRA1, ASIC4, ZNF595, RBL2, ZC3H10, TMEM208, PELO, ZNF3, YARS2, AMPD3, SERINC3, N4BP2, SRXN1, RPL13A, UBE2V2, ZNF382, ITPK1, TIMM22, PLEKHB1, OPRL1,
CDC5L, CHKA, SGK3, MSANTD3, FAM228B, CDKN1B, DENND2B, SPG21, STAT2, PPIF, GBF1, TFCP2L1, ITPKC, FKBP5, SGSH, PCGF3, MIDEAS, PFDN6, BAG6, HELLS, RALB, CUL4A, ASS1, TRABD2B, NMI,
TNPO2, SNX30, FKBP1A, FGF18, TMEM168, TOPBP1, NUDT13, METTL16, MTUS1, GCC1, PEX3, VPS51, QTRT2, SRA1, KRR1, ZRANB3, PCF11, VKORC1, CCNG2, COQ8A, PATZ1, UBR3, RAD51, PKD2L2, SLC12A4,
INHA, AP3S2, C17orf75, PDP2, NEURL2, CCDC186, KIRREL1, UNC45B, CCNE2, PRKAR1A, EFNA1, ADIPOR1, PLIN1, DEGS1, SHB, FHL2, RGMB, SMC6, ACTA2, STARD10, NPEPPS, PAQR7, NDFIP1, ACAT1, DGCR6,
C1orf216, PMP22, SOX6, GTF2H2, LTBR, CLIC1, JTB, NLRX1, CDK19, BAG3, MRPS15, SGO1, HPS3, MRPL50, MTMR10, ZNF32, FSD2, CREG1, PWWP2A, ITGB3BP, SAC3D1, PLEKHB2, NCOA3, LRRC10, AFF1,
AHCYL2, FOS, SF3B6, TBC1D5, CDK17, RANBP3, PPP1R3B, MAD1L1, PAFAH2, EPS8L3, TBL3, RBBP6, PGM2L1, USP4, CDC42SE2, NKAIN2, NAA35, SNTB2, LDB3, AMDHD2, PLEKHA6, GCNT2, GTF2B, ASAH1, FXN,
NOMO1, CPPED1, TBC1D14, EED, PSMD4, HIPK2, CCRL2, MED13L, CTBP1, AKIRIN1, GABPB2, PTDSS2, S1PR2, GPR22, ZNF546, UQCRH, LTBP3, SLC12A6, SDC1, MTDH, EDN1, R3HCC1L, SDAD1, PDZD2, PAX3,
MTMR9, RMDN2, COLEC12, LNPEP, ZNF91, LATS1, NIP7, PAM, NFKB1, TRIM55, NSMCE3, HELQ, DDX39B, NUAK2, ERI3, DST, ATXN2, PWWP2B, SNX32, SPA17, PEX14, ZRANB1, PLEKHA2, COQ10A, DGCR2,
CEP97, AMFR, GPR146, NKX2-5, FZD3, CRADD, DNASE2B, PARD6A, SPOPL, NSL1, PRSS23, MRAS, TMEM107, STX11, MPV17L, E2F7, LAPTM4A, ECE2, TMEM192, CD244, USP42, RANBP10, MREG, CPE, SORBS1,
CCDC142, RAB11A, RC3H1, RNF2, KLF3, CREBL2, SLC66A2, MCFD2, PLSCR2, SF3B2, ANXA11, ACO2, CLCN6, PRIM2, NSUN4, ITGA6, GTF2H4, UBTD1, P4HTM, HERC1, CHMP4B, SLC33A1, TACC1, NANP, EPB41L5,
ORMDL1, PDLIM1, GATAD2B, FIGN, SAP30L, PXDC1, PLEKHG2, KDELR1, KLHDC3, STIP1, SNAPIN, PALS1, EPHA4, ARL6IP5, LTBP1, MIEF2, HADHA, ZNF428, GYS1, RACGAP1, DDX18, RCC1L, JMJD8, PTP4A3, GRK4,
SLC44A2, LDHC, PI4K2B, SMG1, CYB5B, NUAK1, RHOBTB2, TOMM6, SAAL1, CNOT1, ITSN2, FBXO4, PPP6C, GSS, INTS8, CUL3, DSN1, UNC119, U2SURP, SENP6, MED9, HADHB, CALM3, NPLOC4, FTSJ3,
WDCP, CPOX, MYOM2, TPRN, GDPD5, ETFB, RGS6, FRAT1, TRAF3IP2, CNBD2, PRKAG1, METTL9, CGRRF1, RBPJ, COL4A4, MTUS2, IFRD2, LSM14B, DDO, REST, USP24, NRIP1, EIF4E2, DACT1, CAB39,
INPPL1, WEE1, SELENOT, OLFM2, BFAR, SMAD5, KDM4D, SACK1D, TRIM2, NXF1, RPIA, NCSTN, CLASP1, LPGAT1, SLC22A2, KIFAP3, CASTOR3P, PIP5K1B, INSIG1, C12orf57, NRIP3, NOA1, KXD1, FBXO48, LDAF1,
GORASP2, MIDN, FBXO34, SLC8A1, WNT11, SYMPK, ITFG2, PCGF1, PPP1R8, SYNE1, RXRB, RAB3IP, DTD1, PPM1K, SCARA3, KLHL23, NHLRC1, COX6B1, ABCB8, WDR36, UTP6, GINS1, ART3, URI1, NIBAN1,
AGAP1, IFT81, HSPB7, FYRD1, TNRC6C, NEK7, AP5B1, REEP5, ARID5B, ODAD4, HIPK3, FRRS1, ZBTB46, WTIP, CBFB, BCL9L, ATOH8, CROT, AKAP8L, TLCD5, ELF5, CDK5RAP1, PYCARD, JMJD4, MAPRE1,
CPAP, FKBP8, STARD6, SMYD3, PVR, HNRNPC, SYNJ2, ING2, RAD18, ANKMY2, GOLIM4, MSL1, TM4SF4, GRAMD1A, CNOT9, PDGFRA, DTWD1, MPDZ, PUM3, DYM, RFC3, SRL, VTI1B, VPS37B, JPH2,
SMARCD3, ZNF414, SPINK4, MYLK3, FARSB, CAPRIN1, KCTD18, ACOXL, LONRF1, TUBA4A, DUSP16, TMEM135, PTBP3, SH3BGR, ADAR, C6orf89, ZBTB45, TBCCD1, KLRG2, GIPC1, FBL, EIF1AD, STARD13, RFESD, DCTN1,
KDM5B, KAT14, VASN, LETMD1, RASGRF1, COX4I1, UAP1, RRP15, PHF3, SUB1, ATG7, TMEM63A, CSNK1D, SLC25A19, FGFR3, DSTN, PSMC6, MDP1, ADORA3, EXT2, PLEKHA3, PLCB4, NCKAP1, SCFD2, OAT,
PHACTR4, ST3GAL6, LAP3, B9D2, FNDC10, COLQ, ZKSCAN1, SHISA6, NPPB, MAPKAPK5, ZNF717, RILP, DDX19A, CEP295, AP3M1, GIN1, RBM39, WRAP53, GATA5, FOXN3, IL6ST, STK39, RNF34, GCFC2, RAB33B,
GALK2, BET1, NDUFA9, TIMP3, P2RX7, ZNF112, PELI3, RUVBL2, TMEM64, CXADR, TRAIP, FBXO7, GAK, SOAT1, ADCY5, ZFP82, CAD, HIP1, AARS1, CSRP2, ZNF524, LSM14A, DNTT, RNF185, KATNAL1,
DHX40, EMC3, LNX1, RPLP0, PLPPR1, BAZ1A, NUMA1, IQCE, ARHGEF7, C16orf90, PPOX, DDR1, TDRD7, COX7A1, MED10, PEF1, TNNI1, PHLDA3, KRABD3, HOXA13, TYW1, CCNA2, GEM, PSPC1, SCMH1,
BLTP3A, RUMY1, PLEKHM3, RANBP6, GINS3, OGG1, SRRT, IGFBP5, PHLDB2, PPP1R13L, NEBL, SLC4A7, ERCC5, RRN3, NBN, RUNX1T1, FBXL6, OPN3, BRMS1L, ARID1A, ANKDD1B, TPM3, CLPTM1L, MOB2, YIF1B,
JAZF1, MCRIP2, MTHFD2L, CCNE1, ETV4, SLC7A1, RGS10, HACL2, MAST2, SPINDOC, MRPL9, ELF2, HIC2, MBNL1, TMEM59, ZNF585A, SNRNP35, ALG2, STIM2, LONP1, FARSA, LRRC8D, QTMAN, IFT46, CD151,
TASP1, IDH1, CORO1B, PSEN2, RGL1, UFC1, OXSM, MAN2B2, SLC39A14, THAP12, PPP1R11, FBXO8, MSH6, FBXL9P, NUP98, PRMT3, CYS1, VPS52, RAD54B, MOB1B, MLLT10, TMEM70, PTPN4, ATP6V1F, COQ10B,
JKAMP, RAB31, ABHD6, DRG2, CIAO2B, STK25, ACAA2, ZCCHC2, FOXP4, TRIM56, COA5, LRIF1, MON1B, CYP26B1, AP1M1, TMEM260, USP14, BMS1, BRIX1, PSCA, ZNF426, FAM50B, FERMT2, ATXN7L1, RANBP1,
RAD54L, EIF3F, RHBDD3, ZBTB25, PSMC2, NOD1, TRAPPC9, XBP1, TSLIG3A, FBLN2, UBE2H, LARS2, ARL4A, BMI1, BORCS7, SLC48A1, DMAC2L, DNAJC10, KCTD5, ZDHHC6, TFB2M, UBE2I, PIK3C2B, ATG4B, RAB14,
TNNI3, BSCL2, TDP1, CORIN, TEX261, MTIF3, KISS1R, SELENOI, CRIP2, RAB10, ATF6, BAZ2A, PIGC, RNF168, RSL1D1, CISH, PI4KB, ZNF208, IRF8, HIRIP3, CYBRD1, CAMKK2, CMTR1, RBMS1, PANK2,
AGO2, TUBD1, MMADHC, CENPQ, CXXC5, ANKIB1, NFAT5, TXNL4B, SMAP1, AARS2, ZUP1, CHMP3, ARL15, AOX1, GPR19, UBB, L3MBTL3, BST2, ARPC4, NRM, REL, ERI1, MPHOSPH8, URGCP, RASAL2,
TK2, SCAF8, PRPF6, PPFIA1, THAP1, NXN, PLEKHA7, C1orf52, RHOU, BCL6, MTSS1, CAPZA2, SH3GL3, PCOLCE2, PLEKHG3, PTRH2, BOLA3, SYN2, ARL2BP, ARID5A, ATP5F1B, LGMN, TMEM176A, CTNND1, MAGOH,
RAD51C, SYTL2, NINJ1, CD180, CCNJ, TGFBR3, RAI1, MAP3K12, RDH10, VPS37C, TANGO6, MARCHF2, YWHAG, TRAFD1, LPAR3, ZCWPW1, ICAM4, PPME1, BRI3BP, SPRING1, MKI67, AP2S1, RPS14, NFKBIZ, SIPA1L1,
HNRNPH1, ZRSR2P1, CCDC110, UBE2D1, SNCAIP, RTCA, FGF12, PINX1, KLHL17, RALGAPA1, PIF1, TBX3, CYCS, GTPBP4, TATDN1, PPP1R3D, CHFR, WAC, SNX10, SPCS3, CCDC63, TP53BP1, RNF149, TMEM229B, MIB1,
TP53RK, VPS72, SIRT4, ZNF503, ABHD13, DUS1L, TPH1, TUBGCP5, TADA3, UROS, NSMCE1, ZNF398, ABCF3, POLR1H, GBE1, CCDC88A, MEAF6, STEAP2, CUL1, DYNLT2B, FNBP1, PXMP2, NUF2, PM20D2, VAMP8,
IGSF3, BRD10, RPL34, EML1, AHSA1, GET1, TBK1, COLGALT1, FRA10AC1, BAZ1B, BRD4, SPRY1, METTL18, OSBPL5, SPECC1, UBXN2A, IGF2BP2, IVNS1ABP, IMMT, PKNOX2, SFXN5, CLTC, MIER1, GDF6, C2CD2L,
RTEL1, ACAD8, ZNF519, ADORA2B, PKIA, CMTM3, HERC5, MXI1, VPS4B, RNF38, CALM1, PACC1, TRIM68, CYP17A1, TTC13, PRKCE, PGM1, RTRAF, ZNF226, CBL, DNAJB1, PTGIR, DPY19L4, RPTOR, ABLIM1,
NFX1, PFN1, PIK3R1, IMPDH1, PFN2, EHMT2, SNX18, RUFY3, OXA1L, DNAJC25, AGAP3, KIF2C, VAPA, SEMA3A, CIPC, ABTB1, KIF1B, ATL2, SUMF1, PTK2, USP2, CALD1, TCEA1, KMT5B, CREBRF,
DYSF, ABCA3, UQCRC2, FHDC1, ANKRD52, AKT2, RAPGEF6, RNF114, CASKIN1, ITGAV, RPP38, TMEM138, DDC, RREB1, ACSL1, ABHD5, HMBOX1, POPDC2, DDX5, SUCLA2, JOSD2, INSR, GDI2, ALDH9A1, CALM2,
BCL7C, KLHL24, TRIM24, LACTB2, ATF7IP, UROD, MTERF4, PFKP, BPNT1, AOPEP, TRAPPC2L, ZMYM4, ZBTB40, TLCD3A, LRFN4, TOMM70, CDH13, ZNF385B, OBSL1, PLEKHM1, PRPF18, MEPCE, TSPAN4, VCL, TMEM151A,
DPAGT1, ABHD16A, DPF2, TGM2, MLXIPL, EPS15, CLCN3, TNF, HSF2, CERS5, RNF170, ZPBP, MAP2K2, TMEM60, ERLIN1, SLC25A4, ITSN1, ACADL, LYAR, PITPNC1, AP1G1, SLC2A6, AVEN, RAD54L2, FGL1,
ASB1, GPX4, FTH1, C1orf174, NACA, ABHD4, MRPL39, NAV1, LPIN1, PEAK1, ARL1, BTBD9, CAV1, PIH1D2, KLF15, KHK, LRTM2, BLTP3B, SOD1, EVL, DKK3, H2AZ1, C1orf21, DHRS3, AKR1A1,
BMF, BCL7A, TPR, C8orf33, ZNF821, ARMC8, STARD5, TCF12, GABARAP, GAA, OTOS, METTL3, SYNPO2L, ZNF623, CUX1, MICAL3, IER5L, IFT56, FLAD1, TEX30, PSMB2, AP1B1, OLR1, IGFBP4, TRIM8,
MAGI1, USP3, RARB, COPG1, SLC4A3, NCALD, HMGN1, TMOD1, ATP2A2, MMP27, PDE5A, HK2, DMAP1, MYNN, PLEKHF2, LPIN3, BHLHE41, CPT1A, LMLN, KAT6A, INPP5B, PRRX1, PSMD7, ADCK5, DIP2B,
STAT1, PCGF6, ANGEL2, EXTL3, GDPD1, CSNK1A1, CEP20, PPARGC1A, NEXN, ANXA7, MED23, HAND2, FBXO6, MAP3K1, SYPL1, CASP9, NDNF, NAT10, KYAT3, HBP1, SLC46A3, MKX, ZNF780A, TMEM74B, KCTD13,
CUL5, H1-10, SSPN, MDC1, ULK2, H1-0, TUT4, COX6A2, NR3C1, SRSF4, USP32, USP30, F3, FLRT2, MCCC1, EFNB3, FUBP3, MRTFB, ARID1B, AIF1L

Study: PMID:21415370
